# stizolobate synthase activity

Organism: Escherichia coli K-12
Source: Gene Ontology annotations
Aspect: molecular function
Evidence codes: IDA direct assay; IEA electronic annotation

Catalysis of the reaction: L-dopa + O2 = 4-(L-alanin-3-yl)-2-hydroxy-cis,cis-muconate 6-semialdehyde + H+.

Genes annotated directly (1):
- ygiD (4,5-DOPA dioxygenase extradiol): enables, IDA PMID:23666480; IEA

Identifier: GO:0050297
Synonyms: DOPA dioxygenase activity
Parent terms: is a oxidoreductase activity, acting on single donors with incorporation of molecular oxygen, incorporation of two atoms of oxygen
